Organism: Homo sapiens
Source: Harmonizome

SLC22A9 (short-chain fatty acid import; The directed movement of short-chain fatty acids into a cell or organelle. Short-chain fatty acids are fatty acids with a chain length of less than C6. (Gene Ontology, GO_0015913))
ATG7, ATG9A (late nucleophagy; A type of nucleophagy, distinct from piecemeal microautophagy of the nucleus (PNM) where the nuclear material is delivered to the vacuole/lysosome for breakdown and recycling later than observed for PNM. (Gene Ontology, GO_0044805))
APAF1, EME1, FBH1, MUS81, SLX4 (response to dna integrity checkpoint signaling; A process that acts directly to delay or stop progression through the cell cycle in response to signals generated as a result of DNA integrity checkpoint signaling; contributes to a DNA integrity checkpoint. (Gene Ontology, GO_0072402))
DNMT3A, PICK1, TET3, TRIM28, ZFP57 (dna methylation involved in embryo development; The covalent transfer of a methyl group to C-5 of cytosine that contributes to the epigenetic regulation of embryonic gene expression. (Gene Ontology, GO_0043045))
ADRB2, ADRB3, GRK2, ARRB2, GIPR, GRM5 (negative adaptation of signaling pathway; The negative regulation of a signal transduction pathway in response to a stimulus upon prolonged exposure to that stimulus. (Gene Ontology, GO_0022401))
STAT6, TGFBR2 (mammary gland morphogenesis; The process in which anatomical structures of the mammary gland are generated and organized. Morphogenesis refers to the creation of shape. The mammary gland is a large compound sebaceous gland that in female mammals is modified to secrete milk. (Gene Ontology, GO_0060443))
IL15, JAK2, OSM, PTK6 (tyrosine phosphorylation of stat5 protein; The process of introducing a phosphate group to a tyrosine residue of a Stat5 protein. (Gene Ontology, GO_0042506))
EP300 (histone h2b acetylation; The modification of histone H2B by the addition of an acetyl group. (Gene Ontology, GO_0043969))
PRKN, PARK7, SNCA (catecholamine uptake involved in synaptic transmission; The uptake of catecholamine neurotransmitters by neurons or glial cells. This process leads to inactivation and recycling of neurotransmitters. (Gene Ontology, GO_0051934))
CHEK1, PKN1 (histone h3-t11 phosphorylation; The modification of histone H3 by the addition of an phosphate group to a threonine residue at position 11 of the histone. (Gene Ontology, GO_0035407))
CYP27A1, CYP27B1, CYP2R1, CYP3A4 (secondary alcohol metabolic process; The chemical reactions and pathways involving secondary alcohol. (Gene Ontology, GO_1902652))
RNF2, TRIM37 (histone h2a-k119 monoubiquitination; The modification of histone H2A by addition of a single ubiquitin group to lysine-119 (H2A- K119) in metazoans, and at the equivalent residue in other organisms. (Gene Ontology, GO_0036353))
UCK1, UCK2, UCKL1, UPP1, UPP2 (pyrimidine ribonucleotide salvage; The pathway by which pyrimidine bases or pyrimidine ribonucleosides from pyrimidine nucleotide breakdown are converted back to pyrimidine ribonucleotides. The salvage pathway is important where there is no de novo pyrimidine nucleotide biosynthesis. (Gene Ontology, GO_0010138))
ACHE, COLQ (acetylcholine catabolic process in synaptic cleft; The chemical reactions and pathways resulting in the breakdown of acetylcholine that occurs in the synaptic cleft during synaptic transmission. (Gene Ontology, GO_0001507))
SLC25A29 (acyl carnitine transport; The directed movement of acyl carnitine into, out of or within a cell, or between cells, by means of some agent such as a transporter or pore. Acyl carnitine is the condensation product of a carboxylic acid and carnitine and is the transport form for a fatty acid crossing the mitochondrial membrane. (Gene Ontology, GO_0006844))
PARK7, SZT2 (regulation of superoxide dismutase activity; Any process that modulates the frequency, rate or extent of superoxide dismutase activity. (Gene Ontology, GO_1901668))
DFFA (negative regulation of apoptotic dna fragmentation; Any process that stops, prevents or reduces the frequency, rate or extent of apoptotic DNA fragmentation. (Gene Ontology, GO_1902511))
PDCD5 (regulation of chaperone-mediated protein folding; Any process that modulates the frequency, rate or extent of chaperone-mediated protein folding. (Gene Ontology, GO_1903644))
VEGFD, VEGFC (regulation of mast cell chemotaxis; Any process that modulates the rate, frequency or extent of mast cell chemotaxis. Mast cell chemotaxis is the movement of a mast cell in response to an external stimulus. (Gene Ontology, GO_0060753))
FXYD5 (negative regulation of calcium-dependent cell-cell adhesion; Any process that stops, prevents, or reduces the frequency, rate or extent of calcium-dependent cell-cell adhesion. (Gene Ontology, GO_0046588))
CIITA, IL6, PPARD, PPARG (negative regulation of collagen biosynthetic process; Any process that stops, prevents, or reduces the frequency, rate or extent of the chemical reactions and pathways resulting in the formation of collagen, any of a group of fibrous proteins of very high tensile strength that form the main component of connective tissue in animals. (Gene Ontology, GO_0032966))
PRKAA1 (regulation of glucosylceramide biosynthetic process; Any process that modulates the frequency, rate or extent of the chemical reactions and pathways resulting in the formation of glucosylceramide. (Gene Ontology, GO_0046317))
PNPT1 (nuclear polyadenylation-dependent mrna catabolic process; The chemical reactions and pathways occurring in the nucleus and resulting in the breakdown of a messenger RNA (mRNA) molecule, initiated by the enzymatic addition of a sequence of adenylyl residues (polyadenylation) at the 3' end the target mRNA. (Gene Ontology, GO_0071042))
ACE (negative regulation of gap junction assembly; Any process that stops, prevents or reduces the frequency, rate or extent of gap junction assembly. (Gene Ontology, GO_1903597))
ALKBH5, FTO (oxidative rna demethylation; The removal of the methyl group from one or more nucleotides within an RNA molecule involving oxidation (i.e. electron loss) of one or more atoms. (Gene Ontology, GO_0035513))
PDHA1, PDHB (acetyl-coa biosynthetic process from pyruvate; The chemical reactions and pathways resulting in the formation of acetyl-CoA from pyruvate. (Gene Ontology, GO_0006086))
POU4F1 (proprioception involved in equilibrioception; The series of events contributing to equilibrioception by which an organism senses the position, location, orientation, and movement of the body and its parts. Proprioception plays an important role in the ability of an organism to perceive its orientation with respect to gravity. (Gene Ontology, GO_0051355))
DMRTC2, H1-7, IFT88, KDM3A, TNP1 (spermatid nucleus elongation; The change in shape of the spermatid nucleus from a spherical structure to an elongated organelle, during the latter part of spermatid differentiation. (Gene Ontology, GO_0007290))
GK, GK2, GPAT2, GPD1, GPD1L, GPD2 (glycerol-3-phosphate metabolic process; The chemical reactions and pathways involving glycerol-3-phosphate, a phosphoric monoester of glycerol. (Gene Ontology, GO_0006072))
CDK5, CDK5R1, IKBKB, IL24, NLK (serine phosphorylation of stat protein; The process of introducing a phosphate group to a serine residue of a STAT (Signal Transducer and Activator of Transcription) protein. (Gene Ontology, GO_0042501))

Collection: GO Biological Process Annotations 2015
